Organism: Saccharomyces cerevisiae S288C
Source: Saccharomyces Genome Database phenotype annotations

Genes whose perturbation gives this phenotype (12):
- CDC25 (Ras family guanine nucleotide exchange factor CDC25): null, heterozygous diploid, competitive growth, increased resistance to the IC50 concentration of 2,2,2-trichloroethanol relative to wt PMID:36087727
- TAF9 (chromatin modification protein): null, heterozygous diploid, competitive growth, increased resistance to the IC20 concentration of 2,2,2-trichloroethanol relative to wt PMID:36087727
- ERG10 (acetyl-CoA C-acetyltransferase): null, heterozygous diploid, competitive growth, increased resistance to the IC20 concentration of 2,2,2-trichloroethanol relative to wt PMID:36087727
- ARP4 (Arp4p): null, heterozygous diploid, competitive growth, increased resistance to the IC50 concentration of 2,2,2-trichloroethanol relative to wt PMID:36087727
- RPL32 (60S ribosomal protein eL32 RPL32): null, heterozygous diploid, competitive growth, increased resistance to the IC50 concentration of 2,2,2-trichloroethanol relative to wt PMID:36087727
- SPC29 (Spc29p): null, heterozygous diploid, competitive growth, increased resistance to the IC20 concentration of 2,2,2-trichloroethanol relative to wt PMID:36087727
- RPL30 (60S ribosomal protein eL30 RPL30): null, heterozygous diploid, competitive growth, increased resistance to the IC20 concentration of 2,2,2-trichloroethanol relative to wt PMID:36087727
- APC5 (anaphase promoting complex subunit 5): null, heterozygous diploid, competitive growth, increased resistance to the IC20 concentration of 2,2,2-trichloroethanol relative to wt PMID:36087727
- SUI3 (translation initiation factor eIF2 subunit beta): null, heterozygous diploid, competitive growth, increased resistance to the IC50 concentration of 2,2,2-trichloroethanol relative to wt PMID:36087727
- TOM40 (TOM complex pore protein TOM40): null, heterozygous diploid, competitive growth, increased resistance to the IC20 concentration of 2,2,2-trichloroethanol relative to wt PMID:36087727
- MOB2 (Mob2p): null, heterozygous diploid, competitive growth, increased resistance to the IC10 concentration of 2,2,2-trichloroethanol relative to wt PMID:36087727
- BCP1 (protein-transporting protein BCP1): null, heterozygous diploid, competitive growth, increased resistance to the IC10 concentration of 2,2,2-trichloroethanol relative to wt PMID:36087727

Phenotype: resistance to chemicals: increased (2,2,2-trichloroethanol)
Parent terms: is a resistance to chemicals: increased
